CARD6 (Homo sapiens): relations recorded in curated interaction databases

CARD6 interacts with CARD8 (BioGRID) [PMID 12775719]; NOD1 (BioGRID/HPRD) [PMID 12775719]; RIGI (BioGRID) [PMID 32513696]; RIPK1 (IntAct/DIP) [PMID 16418290]; RIPK2 (IntAct/DIP/BioGRID/HPRD) [PMID 12775719, 16418290]; RNF31 (BioGRID) [PMID 27545878]; XK (BioGRID) [PMID 12775719].